Organism: Danio rerio
Source: Gene Ontology annotations
Aspect: biological process
Evidence codes: IBA biological aspect of ancestor; IGI genetic interaction; IMP mutant phenotype

Genes annotated directly (13):
- pdk3a (pyruvate dehydrogenase kinase, isozyme 3a): involved in, IBA
- ace2 (angiotensin converting enzyme 2): acts upstream of or within, IMP PMID:40813900
- bckdk (branched chain keto acid dehydrogenase kinase): involved in, IBA
- cyp2r1 (cytochrome P450 family 2 subfamily R member 1): acts upstream of or within, IMP PMID:35474468
- tlr2 (toll-like receptor 2): acts upstream of or within, IMP PMID:36829598
- nr4a1 (nuclear receptor subfamily 4, group A, member 1): acts upstream of or within, IMP PMID:35547009
- rreb1b (ras responsive element binding protein 1b): acts upstream of or within, IGI with ZFIN:ZDB-CRISPR-240408-5, ZFIN:ZDB-CRISPR-240408-6 PMID:36633628
- gcgra (glucagon receptor a): acts upstream of or within, IGI with ZFIN:ZDB-GENO-160413-9 PMID:26446275; IMP PMID:26446275
- rreb1a (ras responsive element binding protein 1a): acts upstream of or within, IGI with ZFIN:ZDB-CRISPR-240408-5, ZFIN:ZDB-CRISPR-240408-6 PMID:36633628
- gcgrb (glucagon receptor b): acts upstream of or within, IGI with ZFIN:ZDB-GENO-160413-9 PMID:26446275; IMP PMID:26446275
- tesmin (testis expressed metallothionein like protein): acts upstream of or within, IMP PMID:35293264
- lepb (leptin b): acts upstream of or within, IMP PMID:33705349
- pdk1 (pyruvate dehydrogenase kinase, isozyme 1): involved in, IBA

Further genes annotated to more specific terms (9):
akr1a1b, ctdspl2a, ctdspl2b, gcga, gcgb, prkag2a, prkag2b, prkag3b, slc38a9

GO term: regulation of glucose metabolic process
Any process that modulates the rate, frequency or extent of glucose metabolism. Glucose metabolic processes are the chemical reactions and pathways involving glucose, the aldohexose gluco-hexose.
Identifier: GO:0010906
Synonyms: regulation of glucose metabolism
Parent terms: is a regulation of carbohydrate metabolic process; is a regulation of small molecule metabolic process
Regulates: regulates glucose metabolic process
Child terms with annotated genes: regulation of gluconeogenesis (9); positive regulation of glucose metabolic process (7)
